Gene set: macrotia
Species: Homo sapiens
Database: Harmonizome dataset HPO Gene-Disease Associations
Description: Median longitudinal ear length greater than two standard deviations above the mean and median ear width greater than two standard deviations above the mean (objective); or, apparent increase in length and width of the pinna (subjective). (Human Phenotype Ontology, HP_0000400)
Link: http://compbio.charite.de/hpoweb/showterm?id=HP:0000400
Set type: phenotype
Association: gene-phenotype associations by mapping disease genes to disease phenotypes
Measurement: association by data aggregation

Genes (105):
MBTPS2 RAB3GAP2 SLC12A6 TAFAZZIN TBL2 GTF2IRD1 CHRNA1 MID2 ANKRD11 ELN PSAT1 MECP2 NECTIN1 SLC16A2 LIMK1 RAB18 SMC3 PHGDH SNAP29 PTEN NDE1 EYA1 SHANK3 KIFBP KCNJ1
MGAT2 KRAS FMR1 SMC1A UBA1 TBC1D20 MPLKIP PKHD1 PIEZO2 WNT7A RMRP SLC2A10 SIM1 PQBP1 ALDH18A1 MMACHC NHS PMM2 PTCH1 CHRND ZNF81 SEMA3E PGAP1 MGP RAD21
NSD1 CBL EZH2 BAZ1B SCARF2 JAG1 MAN2B1 NDP PIGN TTI2 GTF2I SLC9A6 NAA10 RFC2 SALL1 KDM5C KDM6A SHOC2 ZBTB20 PIK3R1 INSR BRAF NALCN PHF6 PAX1
KMT2D TBX22 CHD7 TRPS1 RAB3GAP1 NBN FGFR3 CHRNE GLI2 CASK HHAT NFIX MAP2K2 NIPBL PAK3 MAP2K1 FLNA FGFR2 PSMB8 CLIP2 PTDSS1 ALG3 ZIC2 BRWD3 CLIC2
BMP4 HDAC8 KANSL1 OPHN1 ASNS
